N-(4-Sulfamoyl-phenyl)-butyramide
Homo sapiens, Probes & Drugs

Targets (6):
- CA1 (carbonic anhydrase 1): biochemical pActivity 4.71
- CA12 (carbonic anhydrase 12): biochemical pActivity 7.07
- CA2 (carbonic anhydrase 2): biochemical pActivity 6.64
- CA4 (carbonic anhydrase 4): biochemical pActivity 5.6
- CA5A (carbonic anhydrase 5A): biochemical pActivity 6.69
- CA9 (carbonic anhydrase 9): biochemical pActivity 7.08
